# abnormal development of iridophore

Organism: Xenopus tropicalis
Source: Xenbase phenotype annotations

An abnormal development of the iridophore.

Genes whose perturbation gives this phenotype (1):
- ltk (leukocyte receptor tyrosine kinase): CRISPR PMID:27219625

Identifier: XPO:0132419
